Transcription factor: Lef1 (lymphoid enhancer binding factor 1)
Species: Rattus norvegicus
Database: TransmiR v3, literature

Activated microRNAs (3):
- rno-mir-124-3: PMID 26071557
- rno-mir-124-2: PMID 26071557
- rno-mir-124-1: PMID 26071557
